# familial combined hyperlipidemia

Organism: Xenopus laevis
Source: Alliance of Genome Resources disease annotations
Evidence codes: IEA electronic annotation

A type of familial lipid metabolism disorder characterized by a variable pattern of elevated plasma CHOLESTEROL and/or TRIGLYCERIDES. Multiple genes on different chromosomes may be involved, such as the major late transcription factor (UPSTREAM STIMULATORY FACTORS) on CHROMOSOME 1.

Associated genes (19):
- add1.L (adducin 1 L homeolog): implicated via orthology, IEA based on ADD1 (Hsa)
- add1.S (adducin 1 S homeolog): implicated via orthology, IEA based on ADD1 (Hsa)
- alpl.L (alkaline phosphatase, liver/bone/kidney L homeolog): marker via orthology, IEA based on ALPL (Hsa)
- alpl.S (alkaline phosphatase, liver/bone/kidney S homeolog): marker via orthology, IEA based on ALPL (Hsa)
- apob.L (apolipoprotein B L homeolog): marker via orthology, IEA based on APOB (Hsa)
- apob.S (apolipoprotein B S homeolog): marker via orthology, IEA based on APOB (Hsa)
- apoe.L (apolipoprotein E L homeolog): implicated via orthology, IEA based on APOE (Hsa)
- apoe.S (apolipoprotein E S homeolog): implicated via orthology, IEA based on APOE (Hsa)
- hnf4a.L (hepatocyte nuclear factor 4 alpha L homeolog): implicated via orthology, IEA based on HNF4A (Hsa)
- hnf4a.S (hepatocyte nuclear factor 4 alpha S homeolog): implicated via orthology, IEA based on HNF4A (Hsa)
- lipc.L (lipase C, hepatic type L homeolog): implicated via orthology, IEA based on LIPC (Hsa)
- lipc.S (lipase C, hepatic type S homeolog): implicated via orthology, IEA based on LIPC (Hsa)
- lpl.L (lipoprotein lipase L homeolog): implicated via orthology, IEA based on LPL (Hsa)
- lpl.S (lipoprotein lipase S homeolog): implicated via orthology, IEA based on LPL (Hsa)
- serpine1.L (serpin peptidase inhibitor, clade E (nexin, plasminogen activator inhibitor type 1), member 1 L homeolog): marker via orthology, IEA based on SERPINE1 (Hsa)
- serpine1.S (serpin peptidase inhibitor, clade E (nexin, plasminogen activator inhibitor type 1), member 1 S homeolog): marker via orthology, IEA based on SERPINE1 (Hsa)
- tlr2.L (toll like receptor 2 L homeolog): marker via orthology, IEA based on TLR2 (Hsa)
- tlr2.S (toll like receptor 2 S homeolog): marker via orthology, IEA based on TLR2 (Hsa)
- vwf.L (von Willebrand factor L homeolog): marker via orthology, IEA based on VWF (Hsa)

Identifier: DOID:13809
Synonyms: familial combined hyperlipidemias; familial multiple lipoprotein-type hyperlipidemia; FCHL; hyperbetalipoproteinemia with prebetalipoproteinemia; HYPERLIPIDEMIA, FAMILIAL COMBINED, LPL RELATED; mixed hyperlipidaemia
Parent terms: is a familial hyperlipidemia
